Organism: Homo sapiens
Source: Harmonizome dataset GeneRIF Biological Term Annotations
Set type: biological term
Association: gene-biological term associations from literature-supported statements describing functions of genes
Measurement: association by literature curation

Genes (46):
- SCARB2 (scavenger receptor class B member 2)
- ACTB (actin beta)
- TLR3 (toll like receptor 3)
- RNASEL (ribonuclease L)
- TLR7 (toll like receptor 7)
- MX1 (MX dynamin like GTPase 1)
- SELPLG (selectin P ligand)
- CD209 (CD209 molecule)
- HLA-A (major histocompatibility complex, class I, A)
- ANXA2 (annexin A2)
- MIR141 (microRNA 141)
- IFNG (interferon gamma)
- HLA-DRB1 (major histocompatibility complex, class II, DR beta 1)
- EIF4E (eukaryotic translation initiation factor 4E)
- MAPK3 (mitogen-activated protein kinase 3)
- TAB2 (TGF-beta activated kinase 1 (MAP3K7) binding protein 2)
- RIGI (RNA sensor RIG-I)
- IRF7 (interferon regulatory factor 7)
- CXCL10 (C-X-C motif chemokine ligand 10)
- CCL5 (C-C motif chemokine ligand 5)
- VIM (vimentin)
- MKNK1 (MAPK interacting serine/threonine kinase 1)
- PRPF8 (pre-mRNA processing factor 8)
- MIR296 (microRNA 296)
- HLA-DQB1 (major histocompatibility complex, class II, DQ beta 1)
- HLA-G (major histocompatibility complex, class I, G)
- IFIH1 (interferon induced with helicase C domain 1)
- TRIM38 (tripartite motif containing 38)
- CXCL8 (C-X-C motif chemokine ligand 8)
- SRPK1 (SRSF protein kinase 1)
- IFNB1 (interferon beta 1)
- KHSRP (KH-type splicing regulatory protein)
- SPP1 (secreted phosphoprotein 1)
- ICAM1 (intercellular adhesion molecule 1)
- HMOX1 (heme oxygenase 1)
- NR2C2 (nuclear receptor subfamily 2 group C member 2)
- TICAM1 (TIR domain containing adaptor molecule 1)
- ITGB1 (integrin subunit beta 1)
- KHDRBS1 (KH RNA binding domain containing, signal transduction associated 1)
- CCL2 (C-C motif chemokine ligand 2)
- IL10 (interleukin 10)
- RAC1 (Rac family small GTPase 1)
- EGFR (epidermal growth factor receptor)
- IL17F (interleukin 17F)
- GBA1 (glucosylceramidase beta 1)
- PIK3R1 (phosphoinositide-3-kinase regulatory subunit 1)

Set: enterovirus
